Organism: Mus musculus
Source: TFLink, small- and large-scale evidence

Targets (1):
Itgb3

Transcription factor: Csf2 (colony stimulating factor 2 (granulocyte-macrophage))
